Transcription factor: ZFP1 (ZFP1 zinc finger protein)
Species: Homo sapiens
Database: ChEA3 tissue library, lung
Content: genes co-expressed with the factor in samples of this tissue

Co-expressed genes (300):
PPP2CA, KARS1, ZBTB2, AC125232.1, RAB9A, ABCB7, KLHL11, ZNF410, CSNK1G3, DNAJA2, RRN3, UBE2G1, SLC71A1, ABHD10, GPKOW, HMGN4, UBQLN2, KBTBD4, LDHA, CBFB, DDX24, EEF1A1P33, BUB3, GSKIP, RP11-61N20.3,
CCDC117, CTD-2224J9.8, ZNF845, TMEM183A, YME1L1, NPM1P50, BTBD10, CBLL1, ASB7, NEDD1, MCMBP, PIM2, HSF2, WDCP, MIS12, RP11-651P23.4, RLF, ZNF420, XRCC5, CCT8, SMG8, TRAJ49, TAF5, PJA1, SMC3,
TFIP11, PTDSS1, RNF2, ZW10, INTS13, JAK1, DHRS13, ZNF671, RNF34, TDP1, POMGNT2, BLTP3B, ATP5F1B, BZW1, SFXN1, ZNF581, CSE1L, TADA1, MASTL, YWHAQ, RP1-63P18.2, NUP88, COPS3, TOPORS, CTB-158E9.2,
HNRNPC, RP11-61L23.2, RP11-757H14.2, RPL23P10, MAT2B, ZNF699, SUPV3L1, RP5-1118D24.2, FRG1CP, TCTN3, SASS6, ZNF134, ZNF627, NDC1, STIP1, CDC23, ADA, RRP1B, PRMT9, ZNF92, ATP23, RBM12, POT1, TPI1, RP11-24M17.3,
RP5-1097F14.1, TFAM, MRPL10, RP11-343C2.11, R3HCC1L, SAMTOR, TMPO, DUSP10, POLR2B, IMMT, KDM1A, ZNF709, PDXP, RP11-2H8.4, POLD3, API5, HASPIN, KIF11, SLBP, RNF4, GTF2E2, KIF20B, RABEP1, ZNF296, APMAP,
G3BP1, VDAC1, HSPA8, ZNF654, BBS12, SAP30, BBX, MRM3, PGM2, IL2RG, CACYBP, GIN1, P4HA1, RPS2P2, THAP8, ZNF30, INTS7, ALKBH8, COQ2, ARL6IP1, CARNMT1, YEATS4, CHST7, TNFRSF18, GPATCH3,
ALKBH5, TMEM38B, SLC9A6, ABHD17B, VBP1, GPBP1, RPL5P6, UTP18, RLIG1, COPB1, DNAAF2, NIPA2, KLHDC3, CNOT11, CEBPZ, ALDOC, CUTC, RP11-640N20.1, PPP1CC, GEMIN5, SNW1, NCAPG, PARP16, ZNF286A, BAG5,
TRBJ1-3, GNA13, BLOC1S4, NUDT4B, NUDT4P2, ATP5MF-PTCD1, CIAO1, HNRNPF, CRNKL1, ZNF416, PCGF6, NAP1L4, USP1, RP1-161C16.1, TMX2P1, HSPE1-MOB4, MKRN2, CCT4, MLH1, DUSP8P5, ZNF174, ZNF324, AGPAT5, PLEKHF1, AKR7A2,
GMPS, SMC2, FYN, HBS1L, DAXX, RACGAP1, LRIF1, NAA50, MCM6, BORA, EIF4A1P4, TMEM203, MYNN, TCP1, G3BP2, TRGC1, HMMR, TSSK6, XRCC6, RPS3AP4, TBCC, SLC25A3P2, RSL24D1P9, CENPQ, IP6K1,
RPN1, HMCES, RRM1, EIF3D, HSPE1P5, NUP54, DBF4, PLAA, ZMYM1, TARS1, STK17A, FAM169A, CTD-2158P22.4, GHITM, ACTL10, GDI2, ZNF443, RP11-263C16.2, VCP, ZFR, KIF15, FBXL14, CEP55, PWP1, NR1D2,
KCNIP4, GPI, PPP2R5D, RNF113A, NPM1P24, YRDC, SEPHS1, MRPS35, NKRF, ZNF749, AL109923.1, RPL21P136, NPRL2, CKAP5, PREP, PPP4R2, LYG1, CDC7, ALDH18A1, ZKSCAN4, NUP205, RPL23AP90, DDIT4, ATAD1, BCCIP,
AC068724.1, KPNA2, RAB8B, RPE, TLCD4-RWDD3, PIGV, TTK, NCBP1, DARS2, SMC4, TAF7, CNOT8, NPM1, MEX3C, EPRS1, ADPRM, RP11-815I22.1, SLC39A10, SLC38A1, HMGB2, ALG2, CMTM3, UFSP2, TMX1, NUP133
